# otic epithelium

Organism: Danio rerio
Source: Alliance of Genome Resources curated wild-type expression
Aspect: zebrafish anatomy

Is an epithelium of the auditory apparatus.

Genes expressed here (16):
- atoh1a (atonal bHLH transcription factor 1a): (Pharyngula:Prim-5, RNA in situ) PMID:23152625
- atp1b2b (ATPase Na+/K+ transporting subunit beta 2b): (Pharyngula:Prim-5, RNA in situ) PMID:28834538
- cldna (claudin a): (Pharyngula:Prim-5, RNA in situ) PMID:28834538
- cldnb (claudin b): (Pharyngula:Prim-5, RNA in situ) PMID:28834538
- cldnj (claudin j): (Pharyngula:Prim-5, RNA in situ) PMID:28834538
- cog4 (component of oligomeric golgi complex 4): (Hatching:Long-pec, RNA in situ) PMID:30287385; (Pharyngula:Prim-5, RNA in situ) PMID:30287385
- epcam (epithelial cell adhesion molecule): (Pharyngula:Prim-5, RNA in situ) PMID:28834538
- hhip (hedgehog interacting protein): (Pharyngula:Prim-5, RNA in situ) PMID:19540935
- neurod1 (neuronal differentiation 1): (Pharyngula:Prim-25, immunohistochemistry) PMID:23152625; (Pharyngula:Prim-5, RNA in situ) PMID:23152625
- neurod4 (neuronal differentiation 4): (Pharyngula:Prim-5, RNA in situ) PMID:23152625
- neurog1 (neurogenin 1): (Pharyngula:Prim-5, RNA in situ) PMID:25299450
- ptch1 (patched 1): (Pharyngula:Prim-5, RNA in situ) PMID:19540935; (Segmentation:26+ somites, RNA in situ) PMID:19540935
- stm (starmaker): (Pharyngula:Prim-5, RNA in situ) PMID:28751305
- tfe3b (transcription factor binding to IGHM enhancer 3b): (Hatching:Long-pec, RNA in situ) PMID:21932325
- wfs1a (Wolfram syndrome 1a (wolframin)): (Hatching:Long-pec, RNA in situ) PMID:35325133
- wfs1b (Wolfram syndrome 1b (wolframin)): (Hatching:Long-pec, RNA in situ) PMID:35325133

Further genes annotated to more specific terms (69):
fgf24, dacha, ush1c, otx1, atp1a1a.4, myo1ha, dnajc5b, ctbp2a, strc, tekt3, cobl, gfi1aa, dla, smpx, gjb1a, otofb, bmp4, jag2b, stard15, eya4, fat1a, chrna9a, igfbp3, anxa5a, atf5b,
baiap2l2b, sox2, sox10, gfi1ab, clrn1, mgat5, cd164l2, hcn5, chsy1, anos1a, ncs1a, otog, ap1b1, pax2a, kcng4b, dre-mir-182, atoh1b, cd37, macf1a, svilc, tmc2a, setb, aldh1a3, ntrk2b, kars1,
myo15ab, agr2, tmc1, pcdh15a, anos1b, myo7aa, atf5a, bmp2b, dlb, kifl, dre-mir-183, seta, zpld1a, gjb8, msx3, svila, gpx2, dld, trpv4

Identifier: ZFA:0007068
Parent terms: is a epithelium
Child terms with annotated genes: lateral crista (28); lateral crista primordium (14); posterior crista primordium (15); anterior crista primordium (16); posterior crista (27); anterior crista (25); otic sensory epithelium (34)
